Deuterostomia
Rattus norvegicus, miEAA, MirGeneDB node family precursor

microRNAs (3):
- rno-mir-103-2
- rno-mir-103-1
- rno-mir-107
